GO term: sno(s)RNA-containing ribonucleoprotein complex
Species: Nakaseomyces glabratus CBS 138
Database: Gene Ontology annotations
Description: A ribonucleoprotein complex that contains an RNA molecule of the snoRNA family and associated proteins. Many are involved in a step of processing of rRNA molecules: cleavage, 2'-O-methylation, or pseudouridylation, but other RNA types can be targets as well. The majority fall into one of two classes, box C/D type or box H/ACA type, which are conserved across eukaryotes and archaea. Other members include the telomerase RNA and the ribonuclease MRP RNA.
Identifier: GO:0005732
Parent terms: is a ribonucleoprotein complex
Aspect: cellular component
Evidence codes: IEA electronic annotation

Genes annotated directly (2):
- CAGL0D05874g: part of, IEA
- CAGL0L04114g: part of, IEA
